Hemolytic uremic syndrome
Homo sapiens, Enrichr library Rare Diseases GeneRIF ARCHS4 Predictions

Set type: genes associated with a disease
Resource: https://www.ncbi.nlm.nih.gov/gene/about-generif

Genes (200):
FURIN, CFI, SLCO1B1, APOH, ARG1, CFHR4, APOC3, SLC10A1, FGA, ABCG8, NR1H4, ABCB4, SDS, HNMT, ASGR2, SERPINA3, HSD17B6, C3P1, PGLYRP2, ASGR1, SLC2A2, CFB, MBL2, ALDH4A1, ITIH1,
ACOX2, ADH1B, SERPINC1, A1CF, CYP4A11, TGOLN2, C5, G6PC1, FGL1, F5, AMBP, ORM2, MST1P2, FGG, SAA4, AGXT2, LRG1, NR1I2, FGB, FCN2, SERPINA11, INHBC, PON1, MGAT1, HAO1,
AOX1, ORM1, HP, OTC, ITIH3, C4B, CYP4A22, AKR1C4, AGXT, FMO3, CFHR2, STOM, ACSM2B, HPR, TF, TMBIM1, CPB2, DPYS, ITIH2, UGT1A3, F7, C3, AMDHD1, LPA, CFHR5,
UGT2B10, TMPRSS6, HRG, CES1, IL13RA1, MAT1A, EPHX1, MTND4P20, SLC25A47, F13B, F11, CP, RP5-966M1.6, AADAC, ACSL1, ADH6, HPD, SERPING1, ANO6, ANGPTL3, SLC22A7, UGT2B7, APOA5, F2, C1R,
ABCB11, APOC4-APOC2, KNG1, BAAT, PROS1, CYP2C8, ALB, POR, F12, H6PD, CFHR3, C8B, GBP7, C6, FMO5, AFM, HGFAC, NUCB1, TMEM127, A2M, ATRN, TFR2, APOC2, SELENOP, GJB1,
HGD, KHNYN, GNMT, HAO2, ANG, F9, UGT1A4, PRODH2, SLC39A14, AGT, HPN, RBP5, C8A, GLYAT, SLC28A1, CYP4F2, GYS2, C2, CYP2C18, MST1, LRP10, BCL3, SERPINF2, BHMT2, CFHR1,
SERPIND1, HAL, C4A, TAT, CYP8B1, PAH, TDO2, ITIH4, APOC1, APOF, CYP2C9, PROC, VNN1, CYP2E1, SLC22A1, SERPINA7, SLC38A3, ADH1A, MASP2, RRBP1, HPX, UROC1, C4BPA, SERPINA1, ACSM5,
SEC16B, APCS, FTCD, C1RL, CYP2A6, TGFBR2, CYP2D6, GLYCTK, C1S, CYP4F3, ACOT12, C9, TMEM176A, ADH1C, ADH4, UGT2B4, VTN, SERPINA4, PLGLB2, RP4-608O15.3, ASL, PLG, GCKR, CFH, OAF
